microRNA set: IKBKE
Species: Homo sapiens
Database: miEAA, miRTarBase mature

microRNAs (3):
hsa-miR-124-3p hsa-miR-155-5p hsa-miR-296-5p
